# MYOCD (myocardin)

Organism: Homo sapiens
Source: TFLink, small-scale evidence

Targets (1):
- ACTG2 (actin gamma 2, smooth muscle): inferred by curator [TRRUST]; PMID 29087512, 19797053
